Gene list: HCC1500_BREAST
Species: Homo sapiens
Database: Harmonizome dataset CCLE Cell Line Proteomics
Description: Breast Ductal Carcinoma In Situ cell line (Cancer Cell Line Encyclopedia)
Link: https://depmap.org/portal/cell_line/HCC1500_BREAST
Set type: cell line
Association: gene-cell line associations by differential expression of genes across cell lines
Measurement: protein expression by mass spectrometry

Genes (305):
BAG2, CEL, GPRIN3, APOM, PCDHGC4, CLIC2, CEP57, ZMYM1, IRF2BP2, PYURF, PRMT7, TRAM1, MATN2, DR1, TMEM97, RRAS2, TP53RK, EGLN1, TPM1, SPARC, UGT1A6, SNRPD3, KCTD12, HMGCS2, FOSL2,
ALS2, AMBRA1, NIP7, PRR11, CEACAM1, UNC45A, KIF15, POLR2M, TIAM2, ARL6IP4, SIRAL1, EDIL3, COX7B, TMEM126B, RBMS2, BST1, HLA-DMB, ASF1A, IFFO1, COQ10A, CAPZB, RBPJ, PAPSS2, ZCCHC3, MRC2,
PCNX3, DNAH5, CBX5, CACUL1, WTAP, TERF2IP, SIL1, FSTL3, DOCK11, RAB6B, ZNF184, PUM3, AKAP8L, ACAA1, CEP85, RPL24, FMC1, LRATD1, TMEM41B, DIS3, SLC43A3, SMARCC1, LRIF1, CLK2, PRDX1,
NBEAL1, EMC6, SART1, U2AF2, LRP8, RAB3GAP1, SET, SEMA3B, TMBIM1, TSPAN15, TRA2B, NID1, TNFRSF21, TNFAIP8, IRAK1, PHIP, ZFAND3, MIER3, ZNF177, NEFL, CENPC, TESC, KRT80, CMTR2, TXNDC11,
MRPS12, HPS4, KRT14, ARLN, PPP3CA, GDPGP1, TSFM, SAMSN1, PPP1R2, TULP3, TRPM7, YAE1, CELF1, CENPQ, SYNM, TAP2, CLTB, UBAP1, FAM185A, KIF11, NFE2L2, TFDP1, ECM1, DGCR6L, NUFIP2,
LRRC8E, IGF2BP3, TMED1, RAPGEF6, PPIE, HNRNPM, TSPAN10, PARD3B, ZNF655, MRPL11, WDR33, MYD88, CLDN7, RPS26, ARHGEF40, AP4M1, MVB12B, ADAT3, ATAT1, AARS2, PDLIM5, RTN4R, UBE2S, MIOS, CEP78,
YRDC, CEP55, C2CD5, CSNK1D, FAM114A2, HNRNPA2B1, CD38, ZNF219, FADS3, LIAS, CSDE1, UBR7, MIA2, CBL, DSG3, HECTD4, LMO7, PLEKHA2, CBX8, KDM5C, PIP4P2, ATP2B1, TIMP2, NAA30, UBQLN4,
SFPQ, MEAF6, EXOSC3, ITPKA, JPT1, ZNF668, CARS1, FGFR2, BPNT1, HAUS8, HNRNPH1, PSMD4, SEMA3A, GTSF1, POLE2, WDCP, GSTP1, MAD1L1, CNGB1, GPRC5A, LRG1, SEC13, ZCCHC8, MANSC1, LYRM7,
ARHGAP11A, INPP5B, HDAC5, PDIA3, VPS52, RNF216, MUC4, FGD6, CDPF1, RHBDD2, ITGA5, SAV1, GMIP, MTA1, RAP2A, NUMBL, DDX3Y, FOXK1, ATXN2, BCCIP, DRAP1, ERBIN, DIP2B, CLYBL, ASH2L,
MTMR14, VAMP8, SRR, POGLUT1, VASN, HAGH, ARHGEF10L, TMEM33, PPM1G, SLC19A1, NSMCE3, ITGA2B, SYK, VHL, JPH1, H2AZ2, DDX27, STX7, ATP1A1, MTCO2P12, CEND1, COQ8A, RNF130, MTMR2, AP1B1,
DYNC1I1, ATF7IP, SGTB, TCAF2, DERL2, SUPT5H, BORCS8, COPS5, KANSL2, PTPRM, MATR3, GPNMB, RAB11A, EXOSC5, RAB19, ZGPAT, ANKS1B, NT5DC1, SSR1, TCF7L2, DTX3, GPBP1, TMCC2, B4GALT4, CIAO2A,
GNB4, S100PBP, ANKRD46, ZNF552, TTC12, EFCAB14, EIF3G, DLG5, SNCB, PRPF6, DDX52, MAP1A, RPL17, ADD2, PTBP1, SRD5A3, OTUD3, FYRD1, SYVN1, TBP, WDSUB1, LCP1, PCBP1, MTDH, TBC1D23,
GUSB, IMPDH1, PARN, GCHFR, BEND3
